Set: Glycochenodeoxycholic Acid
Species: Homo sapiens
Database: Harmonizome dataset CTD Gene-Chemical Interactions
Description: A bile acid glycine conjugate having 3alpha,7alpha-dihydroxy-5beta-cholan-24-oyl as the bile acid component. (Chemical Entities of Biological Interest Ontology, CHEBI_36274)
Link: http://ctdbase.org/detail.go?type=chem&acc=D005999
Set type: chemical
Association: gene-chemical associations by manual literature curation
Measurement: association by literature curation

Genes (14):
CASP9, HUWE1, MCL1, AGT, CASP3, MAPK3, AGTR1, GSTA3, GSTA1, MAPK1, NOS3, HGF, CASP8, CYCS
